Gene list: FEZF2 human tf ARCHS4 coexpression
Species: Homo sapiens
Database: Enrichr library ARCHS4 TFs Coexp
Set type: genes whose expression correlates most with the named gene across public RNA-seq samples
Resource: http://amp.pharm.mssm.edu/archs4

Genes (299):
NHLH1, VPS37D, DMRTA1, RP1-161C16.1, NUAK2, RNF122, ELFN1, RP11-147I11.1, RPL37P6, RPS16P9, SPRY1, DTX3, RPS15AP11, H3P6, RPS15AP12, DDX47, ZSCAN18, RPL38P3, LYLDT1, NOXO1, RPL17P37, SP8, RPL19P11, RP11-296O14.1, PCDHGA6,
ZNF485, ELAVL3, MAP6, ADAMTS7P3, CTD-2086L14.1, B3GNT3, KIRREL2, GPM6A, RP11-216N21.2, ZNF48, CDSN, AL022237.3, DPYSL4, MACC1, BMPR1B, CTD-3066C23.1, RSPO1, RAB12, MARK3, HNRNPA1P40, WFIKKN1, RPL17P25, CTC-479C5.11, CTC-209L16.1, AMZ1,
HMGB1P5, GJD2, AC007394.3, DRC5, PRDM16, ATP5MC2, GADD45G, SOX1, PI4KAP2, CTB-63M22.1, ZNF431, TSGA10IP, VAX1, RP11-7F18.1, PTMAP8, CDH20, RPS15A, MNMIP1, AC007365.4, HES6, LEMD1, CTF1, RP11-478C6.4, LHX2, AC005086.2,
HNRNPA1P54, FZD8, INSM1, SMOC1, EPPK1, RP11-229A12.2, CTXN1, H3P36, HS3ST4, RPL21P40, RP11-156G14.6, REC8, RP11-409C19.2, SIX5, ANO8, NPIPA3, RP11-1396O13.1, DNMT3A, EPHB3, AB019441.29, RPL36AP55, DNASE1, MEOX1, DMRT3, C6orf52,
RP4-800G7.2, RP11-26H16.1, RP5-882O7.1, ASAP3, RPS15AP38, EMX2, DLK1, RPS27P15, GPR107, AC016629.7, SHOX, TMEM184A, PCDHA8, RPS23P5, BTBD17, RP1-128O3.6, LRRIQ1, MYT1, SIAE, TSPAN18, RPL3P4, AC008759.1, OTUD4P1, SNF8, GAS1,
CELF5, RP4-535B20.2, NSG1, CCDC74A, AC069154.4, LENG9, CDKN1C, PPDPF, CTD-2218G20.1, MARCHF6, GOLM2P1, RP11-489M13.1, MLLT3, TNXB, ERCC6, RPL21P4, KRT24, RPL17, RPL21P10, MIDN, MYH14, FIMP1, DYNC2I1, UPK1B, RPL17P20,
ABCC10, SRGAP3, FHP1, LCMT2, RPS7P6, AC092933.4, RHOQP3, H4C12, PGM5P2, FOXG1, NR2E3, SORCS2, RPS27P20, AC007881.4, RP11-275I14.2, NIPSNAP1, RPS15AP40, CNIH2, TMEM120B, RXFP4, ADAMTSL3, AF277315.13, METRN, KCNJ2, FAM227A,
TSPAN11, RP11-306I1.1, MSLN, ZNF219, FBRSL1, AFDN, POU3F3, RP11-32B5.1, RP11-325O24.5, PRSS33, RPL37P25, PPL, RP3-399J4.2, LHX5, BOC, CHD7, ZMYND19, HSD11B1L, ISLR2, CNNM2, RPS20P24, RPS20P2, HS3ST1, AC105402.2, RP11-383G10.3,
GDPD1, DVL2, RPL27AP8, FAM124A, STAM, A2ML1, ZIC1, DMRTA2, BNIP3P1, RPS10P16, RP11-67P15.1, PHF21B, PAX7, ZFHX3, RP11-53I6.1, CBFA2T2, IGF2BP2, RPL36AP39, STUM, GPC2, AHNAK2, RP11-494M8.1, NDN, RACK1, ZNF302,
NAV1, CENPV, TECTA, OR7E13P, NEDD4L, RP11-796G6.1, RP11-321C24.4, RIC8B, RP3-393E18.1, RPS8, ASAP2, GNRHR2, ZNF827, RPS11, ARK2C, CUX1, CHCHD6, RP11-568J23.1, SOX12, CTB-50L17.2, RPS27P14, RPL13, PADI1, RP11-397E7.1, RP11-61F5.1,
NFATC4, MMP23B, RP11-94D20.1, PRRG3, HES5, RPS7P14, IGFBP2, SCEL, PTMAP5, POLR2J3, EFS, TBC1D3I, RPS9, PTMAP2, BNIPL, RP4-809F18.1, ASCL5, RPL7AP71, PLEKHA3, COL4A6, EEF1A1P41, MSLNL, RPL31P56, MDFI, RP11-420C9.1,
RPS3AP44, RP11-83M16.1, PCDHGB8P, IL17RD, RP11-507E23.1, DYNLT4, RPL31P3, LRRC55, RPL13A, ABL2, ZIC4, HES4, CRB2, DCAF5, PRKCG, SAT2, EVPL, RP11-20O24.4, RP11-195C7.2, GSG1L, ZNF618, CCDC34, GTF2IP14, SYNE2
